# positive regulation of cell proliferation (GO:0008284)

Organism: Saccharomyces cerevisiae
Source: YeastEnrichr library GO Biological Process 2018
Set type: genes annotated to a Gene Ontology biological process

Genes (10):
- CLN3 (cyclin CLN3)
- CLN1 (cyclin CLN1)
- CLB5 (B-type cyclin CLB5)
- CLB1 (B-type cyclin CLB1)
- CLB6 (B-type cyclin CLB6)
- CLB4 (B-type cyclin CLB4)
- CDC28 (cyclin-dependent serine/threonine-protein kinase CDC28)
- CLN2 (cyclin CLN2)
- CLB3 (B-type cyclin CLB3)
- CLB2 (B-type cyclin CLB2)
